positive regulation of double-strand break repair
Sus scrofa, Gene Ontology annotations

Any process that activates or increases the frequency, rate or extent of double-strand break repair.

Identifier: GO:2000781
Parent terms: is a positive regulation of DNA repair; is a regulation of double-strand break repair
Regulates: positively regulates double-strand break repair
Child terms with annotated genes: positive regulation of double-strand break repair via homologous recombination (32); positive regulation of double-strand break repair via nonhomologous end joining (12)
Aspect: biological process
Evidence codes: IBA biological aspect of ancestor; IEA electronic annotation

Genes annotated directly (2):
- FOXM1 (forkhead box M1): involved in, IBA; IEA
- SLF2 (SMC5-SMC6 complex localization factor 2): involved in, IBA; IEA

Genes annotated directly: involved in, IEA (16):
SIRT6, UBE2V2, FMN2, SPIRE1, TIMELESS, AGER, MGMT, WRAP53, SPIDR, ATM, MRE11, ZCWPW1, DDX11, RAD50, SLF1, SPIRE2

Further genes annotated to more specific terms (40):
- SMCHD1 (structural maintenance of chromosomes flexible hinge domain containing 1)
- CREBBP (CREB binding protein)
- PNKP (polynucleotide kinase 3'-phosphatase)
- RNF8 (ring finger protein 8)
- PARP1 (poly(ADP-ribose) polymerase 1)
- ARID2 (AT-rich interaction domain 2)
- HDGFL2 (HDGF like 2)
- SKP2 (S-phase kinase associated protein 2)
- SHLD3 (shieldin complex subunit 3)
- KAT5 (lysine acetyltransferase 5)
- RIF1 (replication timing regulatory factor 1)
- RAD51AP1 (RAD51 associated protein 1)
- FANCB (FA complementation group B)
- MBTD1 (mbt domain containing 1)
- ACTB (actin beta)
- DMAP1 (DNA methyltransferase 1 associated protein 1)
- VPS72 (vacuolar protein sorting 72 homolog)
- ACTL6A (actin like 6A)
- FUS (FUS RNA binding protein)
- PRKDC (protein kinase, DNA-activated, catalytic subunit)
- WAS (WASP actin nucleation promoting factor)
- KMT5C (lysine methyltransferase 5C)
- MRGBP (MRG domain binding protein)
- EP400 (E1A binding protein p400)
- MORF4L2 (mortality factor 4 like 2)
- SHLD1 (shieldin complex subunit 1)
- EPC2 (enhancer of polycomb homolog 2)
- PELI1 (pellino E3 ubiquitin protein ligase 1)
- YEATS4 (YEATS domain containing 4)
- PARP3 (poly(ADP-ribose) polymerase family member 3)
- MEAF6 (MYST/Esa1 associated factor 6)
- UCHL3 (ubiquitin C-terminal hydrolase L3)
- PIAS4 (protein inhibitor of activated STAT 4)
- ING3 (inhibitor of growth family member 3)
- FH (fumarate hydratase)
- SHLD2 (shieldin complex subunit 2)
- BRD8 (bromodomain containing 8)
- WDR48 (WD repeat domain 48)
- HELQ (helicase, POLQ like)
- MAD2L2 (mitotic arrest deficient 2 like 2)
